Organism: Homo sapiens
Source: Harmonizome dataset GO Biological Process Annotations
Set type: biological process
Association: gene-biological process associations from curated gene annotations
Measurement: association by literature curation

Genes (15):
WNT4, BMP2, CYP27B1, PLEK, GFI1, DKK3, SCAP, SNAI1, BMP5, APOE, SNAI2, REST, SOD1, LPCAT1, NFKB1

Gene list: negative regulation of alcohol biosynthetic process
Any process that stops, prevents or reduces the frequency, rate or extent of alcohol biosynthetic process. (Gene Ontology, GO_1902931)
Link: http://amigo.geneontology.org/amigo/term/GO:1902931
